TOLRESTAT
Homo sapiens, DSigDB

Evidence: ChEMBL activity

Targets (1):
- AKR1B10 (aldo-keto reductase family 1 member B10)
